# cartilage tissue

Organism: Danio rerio
Source: Alliance of Genome Resources curated wild-type expression
Aspect: zebrafish anatomy

Skeletal tissue that is avascular, rich in glycosaminoglycans (GAGs) and typically includes chondrocytes within isolated lacunae. Cartilage tissue is deposited by chondroblasts.

Genes expressed here (5):
- col2a1a (collagen, type II, alpha 1a): (Hatching:Pec-fin, RNA in situ) PMID:27265864
- dpt (dermatopontin): (Adult, RNA in situ) PMID:23266816
- sox9b (SRY-box transcription factor 9b): (Pharyngula:Prim-5, RNA in situ) PMID:29409755; (Hatching:Long-pec, RNA in situ) PMID:29409755
- ctslb (cathepsin Lb): (Hatching:Long-pec, RNA-seq) PMID:41650465
- s100t (S100 calcium binding protein T): (Hatching:Long-pec, RNA-seq) PMID:41650465

Identifier: ZFA:0005622
Parent terms: is a skeletal tissue
